# ileitis

Organism: Mus musculus
Source: Alliance of Genome Resources disease annotations
Evidence codes: IEA electronic annotation

An inflammatory bowel disease characterized by inflammation located in ileum, has symptom diarrhea, has symptom abdominal pain, often in the right lower quadrant, has symptom weight loss.

Associated genes (8):
- Il17a (interleukin 17A): marker via orthology, IEA based on Il17a (Rno)
- Serpina1a (serine (or cysteine) peptidase inhibitor, clade A, member 1A): implicated via orthology, IEA based on SERPINA1 (Hsa)
- Serpina1b (serine (or cysteine) preptidase inhibitor, clade A, member 1B): implicated via orthology, IEA based on SERPINA1 (Hsa)
- Serpina1c (serine (or cysteine) peptidase inhibitor, clade A, member 1C): implicated via orthology, IEA based on SERPINA1 (Hsa)
- Serpina1d (serine (or cysteine) peptidase inhibitor, clade A, member 1D): implicated via orthology, IEA based on SERPINA1 (Hsa)
- Serpina1e (serine (or cysteine) peptidase inhibitor, clade A, member 1E): implicated via orthology, IEA based on SERPINA1 (Hsa)
- Tlr2 (toll-like receptor 2): implicated via orthology, IEA based on Tlr2 (Rno)
- Tlr4 (toll-like receptor 4): implicated via orthology, IEA based on Tlr4 (Rno)

Identifier: DOID:0060189
Synonyms: Crohn's ileitis
Parent terms: is a Crohn's disease; is a Ileal Diseases; is a Enteritis
